Organism: Homo sapiens
Source: DisGeNET, all sources
Class: Disease or Syndrome

Score 0.3 or more (1):
- LTF (lactotransferrin)

Score below 0.1, mostly text-mined (56):
- MBL2 (mannose binding lectin 2)
- CLEC7A (C-type lectin domain containing 7A)
- IL1B (interleukin 1 beta)
- IL22 (interleukin 22)
- APCS (amyloid P component, serum)
- ELK3 (ETS transcription factor ELK3)
- IL6 (interleukin 6)
- IL17A (interleukin 17A)
- SH2D1A (SH2 domain containing 1A)
- PSAP (prosaposin)
- CXCR4 (C-X-C motif chemokine receptor 4)
- CD101 (CD101 molecule)
- LRRCC1 (leucine rich repeat and coiled-coil centrosomal protein 1)
- NLRP3 (NLR family pyrin domain containing 3)
- ERVK-7 (endogenous retrovirus group K member 7)
- ERVK-8 (endogenous retrovirus group K member 8, envelope)
- ERVK-10 (endogenous retrovirus group K member 10)
- ERVK-9 (endogenous retrovirus group K member 9)
- ERVK-21 (endogenous retrovirus group K member 21, envelope)
- ERVK-18 (endogenous retrovirus group K member 18)
- ERVK-25 (endogenous retrovirus group K member 25)
- ERVK-24 (endogenous retrovirus group K member 24)
- ERVK-19 (endogenous retrovirus group K member 19, envelope)
- AHR (aryl hydrocarbon receptor)
- CDR1 (cerebellar degeneration related 1)
- CDR2 (cerebellar degeneration related protein 2)
- COX8A (cytochrome c oxidase subunit 8A)
- DEFB4A (defensin beta 4A)
- ELK4 (ETS transcription factor ELK4)
- GLA (galactosidase alpha)
- GM2A (ganglioside GM2 activator)
- CXCR3 (C-X-C motif chemokine receptor 3)
- IL1RN (interleukin 1 receptor antagonist)
- IL4 (interleukin 4)
- IL9 (interleukin 9)
- IL18 (interleukin 18)
- IDO1 (indoleamine 2,3-dioxygenase 1)
- ITGA2B (integrin subunit alpha 2b)
- ITGAM (integrin subunit alpha M)
- ITGB2 (integrin subunit beta 2)
- ABCB1 (ATP binding cassette subfamily B member 1)
- PTPRH (protein tyrosine phosphatase receptor type H)
- S100A1 (S100 calcium binding protein A1)
- S100B (S100 calcium binding protein B)
- SULT2A1 (sulfotransferase family 2A member 1)
- TLR2 (toll like receptor 2)
- TNF (tumor necrosis factor)
- ZAP70 (zeta chain of T cell receptor associated protein kinase 70)
- SOCS2 (suppressor of cytokine signaling 2)
- MBD2 (methyl-CpG binding domain protein 2)
- AKR1A1 (aldo-keto reductase family 1 member A1)
- TBC1D9 (TBC1 domain family member 9)
- NLRC4 (NLR family CARD domain containing 4)
- RNASE7 (ribonuclease A family member 7)
- SCLT1 (sodium channel and clathrin linker 1)
- DEFB4B (defensin beta 4B)

Disease: Candidiasis, Vulvovaginal
UMLS: C0700345
